Disease: leiomyoma
Species: Homo sapiens
Database: Alliance of Genome Resources disease annotations
Description: A cell type benign neoplasm that is a benign tumor of smooth muscle cells.
Identifier: DOID:127
Synonyms: fibroid; fibroids; Fibroid Tumor; Fibroid Tumors; Fibroid Uterus; Fibromyoma
Parent terms: is a cell type benign neoplasm; is a Muscle Tissue Neoplasms
Child terms with annotated genes: uterine fibroid (13); leiomyomatosis (2)
Evidence codes: IAGP association of genotype and phenotype; IEA electronic annotation; IEP expression pattern; IMP mutant phenotype

Associated genes (39):
- MKI67 (marker of proliferation Ki-67): implicated via orthology, IEA based on Mki67 (Rno)
- PTK2 (protein tyrosine kinase 2): implicated, IMP PMID:12517589
- FGF2 (fibroblast growth factor 2): marker, IEP PMID:16139411
- CAV1 (caveolin 1): marker, IEP PMID:17952758
- FGF7 (fibroblast growth factor 7): marker, IEP PMID:18566572
- MMP2 (matrix metallopeptidase 2): marker, IEP PMID:17943549
- BAX (BCL2 associated X, apoptosis regulator): marker via orthology, IEA based on Bax (Rno)
- TGFBR1 (transforming growth factor beta receptor 1): implicated via orthology, IEA based on Tgfbr1 (Rno)
- HMGA2 (high mobility group AT-hook 2): implicated, IAGP PMID:8954805
- CCNG1 (cyclin G1): marker, IEP PMID:12634633
- PTGER3 (prostaglandin E receptor 3): marker, IEP PMID:17407572
- FGF1 (fibroblast growth factor 1): marker, IEP PMID:16139411
- IGFBP6 (insulin like growth factor binding protein 6): marker, IEP PMID:15705628
- PARP1 (poly(ADP-ribose) polymerase 1): marker via orthology, IEA based on Parp1 (Rno)
- CSNK2B (casein kinase 2 beta): marker, IEP PMID:25327614
- HNRNPM (heterogeneous nuclear ribonucleoprotein M): marker, IEP PMID:18566572
- EZH2 (enhancer of zeste 2 polycomb repressive complex 2 subunit): marker via orthology, IEA based on Ezh2 (Rno)
- PTEN (phosphatase and tensin homolog): marker, IEP PMID:18000229; IEP PMID:17097286
- PDGFB (platelet derived growth factor subunit B): marker, IEP PMID:16294022
- BCL2L1 (BCL2 like 1): marker, IEP PMID:16962107
- FZD2 (frizzled class receptor 2): marker, IEP PMID:12909487
- KAT6B (lysine acetyltransferase 6B): implicated, IAGP PMID:15313893
- KIF5C (kinesin family member 5C): marker, IEP PMID:20396563
- FASLG (Fas ligand): marker, IEP PMID:18000229
- WNT5B (Wnt family member 5B): marker, IEP PMID:15972578
- PCNA (proliferating cell nuclear antigen): marker via orthology, IEA based on Pcna (Rno) | marker, IEP PMID:18000229
- AR (androgen receptor): implicated, IAGP PMID:15704521
- BAK1 (BCL2 antagonist/killer 1): marker, IEP PMID:16962107
- SFRP1 (secreted frizzled related protein 1): marker, IEP PMID:15972578
- NOS3 (nitric oxide synthase 3): marker, IEP PMID:10671823
- BCL2 (BCL2 apoptosis regulator): marker via orthology, IEA based on Bcl2 (Rno) | marker, IEP PMID:16962107
- LNPEP (leucyl and cystinyl aminopeptidase): marker, IEP PMID:7446622
- TSC2 (TSC complex subunit 2): marker, IEP PMID:21145542
- XRCC1 (X-ray repair cross complementing 1): implicated, IAGP PMID:15760950
- PCP4 (Purkinje cell protein 4): marker, IEP PMID:14561813
- MYC (MYC proto-oncogene, bHLH transcription factor): implicated via orthology, IEA based on Myc (Rno)
- COMT (catechol-O-methyltransferase): marker, IEP PMID:16730007 | implicated, IAGP PMID:16443508
- PDGFA (platelet derived growth factor subunit A): marker, IEP PMID:16294022
- WNT7A (Wnt family member 7A): marker, IEP PMID:11232041

Shown not to apply (1):
- PGR (progesterone receptor): not implicated, IAGP PMID:15807882

Further genes annotated to more specific terms (13):
- ADA (adenosine deaminase)
- BET1L (Bet1 golgi vesicular membrane trafficking protein like)
- CD44 (CD44 molecule (IN blood group))
- COL4A1 (collagen type IV alpha 1 chain)
- COL4A2 (collagen type IV alpha 2 chain)
- COL6A3 (collagen type VI alpha 3 chain)
- DAPK1 (death associated protein kinase 1)
- FH (fumarate hydratase)
- GSTM5 (glutathione S-transferase mu 5)
- IRS1 (insulin receptor substrate 1)
- NTM (neurotrimin)
- NUAK1 (NUAK family kinase 1)
- TNRC6B (trinucleotide repeat containing adaptor 6B)
